Organism: Mus musculus
Source: Enrichr library WikiPathways 2016
Set type: genes taking part in a curated pathway
Resource: http://www.wikipathways.org/index.php/Download_Pathways

Genes (55):
Cd55, F11, Masp2, Serpina5, F10, F2r, Vwf, C7, C3ar1, A2m, F13b, Cd46, Proc, Kng1, C2, Cr1l, Plg, Plat, Serpind1, Thbd, C1s1, C5ar1, Cr2, C1ra, Serpinf2,
Pros1, F7, Cpb2, Fgb, Bdkrb1, Cfd, C3, C1qa, C1qb, C6, Plau, Klkb1, Cfb, F5, Serpine1, F9, C8g, F3, Hc, Serpinc1, Cfi, C9, Tfpi, F8, F12,
C1qc, F2, Serping1, Cfh, Plaur

Gene set: Complement and Coagulation Cascades Mus musculus WP449
